GO term: cellular response to lipid hydroperoxide
Species: Macaca mulatta
Database: Gene Ontology annotations
Description: Any process that results in a change in state or activity of a cell (in terms of movement, secretion, enzyme production, gene expression, etc.) as a result of a lipid hydroperoxide stimulus. Lipid hydroperoxide is the highly reactive primary oxygenated products of polyunsaturated fatty acids.
Identifier: GO:0071449
Synonyms: cellular response to LHPO
Parent terms: is a response to lipid hydroperoxide; is a cellular response to lipid; is a cellular response to hydroperoxide
Aspect: biological process
Evidence codes: IEA electronic annotation

Genes annotated directly (1):
- MGST1 (microsomal glutathione S-transferase 1): involved in, IEA
